Organism: Homo sapiens
Source: Enrichr library Rummagene kinases
Set type: gene sets mined from supplementary tables of open-access papers
Resource: https://rummagene.com/

Genes (80):
- ACOT11 (acyl-CoA thioesterase 11)
- ADCY6 (adenylate cyclase 6)
- ARAP1 (ArfGAP with RhoGAP domain, ankyrin repeat and PH domain 1)
- ARHGEF11 (Rho guanine nucleotide exchange factor 11)
- AVIL (advillin)
- BAHCC1 (BAH domain and coiled-coil containing 1)
- CAPN15 (calpain 15)
- CCDC142 (coiled-coil domain containing 142)
- CDC42BPG (CDC42 binding protein kinase gamma)
- CEP170B (centrosomal protein 170B)
- CERK (ceramide kinase)
- CHD3 (chromodomain helicase DNA binding protein 3)
- CHRNA10 (cholinergic receptor nicotinic alpha 10 subunit)
- CLCN2 (chloride voltage-gated channel 2)
- CTIF (cap binding complex dependent translation initiation factor)
- CUL7 (cullin 7)
- DGKQ (diacylglycerol kinase theta)
- DTX4 (deltex E3 ubiquitin ligase 4)
- HDAC4 (histone deacetylase 4)
- HIPK2 (homeodomain interacting protein kinase 2)
- IL18BP (interleukin 18 binding protein)
- INTS3 (integrator complex subunit 3)
- IQCN (IQ motif containing N)
- ITPR3 (inositol 1,4,5-trisphosphate receptor type 3)
- KDM4B (lysine demethylase 4B)
- KMT2D (lysine methyltransferase 2D)
- KRT15 (keratin 15)
- KSR1 (kinase suppressor of ras 1)
- LLGL1 (LLGL scribble cell polarity complex component 1)
- LMTK1 (lemur tail kinase 1)
- LPIN3 (lipin 3)
- LTO1 (LTO1 maturation factor of ABCE1)
- MAN2A2 (mannosidase alpha class 2A member 2)
- MASP2 (MBL associated serine protease 2)
- MCM3AP (minichromosome maintenance complex component 3 associated protein)
- MEGF8 (multiple EGF like domains 8)
- MICAL2 (microtubule associated monooxygenase, calponin and LIM domain containing 2)
- MTHFR (methylenetetrahydrofolate reductase)
- MYO18A (myosin XVIIIA)
- MYO7B (myosin VIIB)
- NCOR2 (nuclear receptor corepressor 2)
- NISCH (nischarin)
- PCNX3 (pecanex 3)
- PCSK7 (proprotein convertase subtilisin/kexin type 7)
- PITPNM2 (phosphatidylinositol transfer protein membrane associated 2)
- PITPNM3 (PITPNM family member 3)
- PKD1 (polycystin 1, transient receptor potential channel interacting)
- PLA2G4F (phospholipase A2 group IVF)
- PLAC9 (placenta associated 9)
- PLEKHA6 (pleckstrin homology domain containing A6)
- PLEKHH1 (pleckstrin homology, MyTH4 and FERM domain containing H1)
- PPFIA4 (PPFI scaffold protein A4)
- PPP1R10 (protein phosphatase 1 regulatory subunit 10)
- PRRC2B (proline rich coiled-coil 2B)
- PSD4 (pleckstrin and Sec7 domain containing 4)
- RAP1GAP2 (RAP1 GTPase activating protein 2)
- SBF1 (SET binding factor 1)
- SCRIB (scribble planar cell polarity protein)
- SGSM2 (small G protein signaling modulator 2)
- SLC22A23 (solute carrier family 22 member 23)
- SLC9A3 (solute carrier family 9 member A3)
- SLC9A8 (solute carrier family 9 member A8)
- SMG5 (SMG5 nonsense mediated mRNA decay factor)
- SMG6 (SMG6 nonsense mediated mRNA decay factor)
- TAOK2 (TAO kinase 2)
- TBC1D14 (TBC1 domain family member 14)
- TBC1D16 (TBC1 domain family member 16)
- TECPR1 (tectonin beta-propeller repeat containing 1)
- THRA (thyroid hormone receptor alpha)
- TLN1 (talin 1)
- TMEM94 (transmembrane protein 94)
- TRANK1 (tetratricopeptide repeat and ankyrin repeat containing 1)
- UBN1 (ubinuclein 1)
- VARS2 (valyl-tRNA synthetase 2, mitochondrial)
- VPS13D (vacuolar protein sorting 13 homolog D)
- ZBTB40 (zinc finger and BTB domain containing 40)
- ZBTB47 (zinc finger and BTB domain containing 47)
- ZNF605 (zinc finger protein 605)
- ZNF670 (zinc finger protein 670)
- ZNF880 (zinc finger protein 880)

Set: PMC7553275-ppat.1008851.s008.xlsx-DWN HS Genes overlap-Common To Jejunum And Colon MAP3K14
Study: PMC7553275
